Colletotrichum lagenaria: curated Gene Ontology annotations
Source: UniProt-GOA
Evidence codes: EXP inferred from experiment; ISS sequence or structural similarity

sterol 3-beta-glucosyltransferase activity (molecular function, GO:0016906)
- ATG26 (Sterol 3-beta-glucosyltransferase): enables, ISS

cytoplasm (cellular component, GO:0005737)
- ATG26: located in, ISS

phagophore assembly site membrane (cellular component, GO:0034045)
- ATG26: located in, ISS

vacuolar membrane (cellular component, GO:0005774)
- ATG8 (Autophagy-related protein 8): located in, EXP PMID:19363139
